Factor: TP53BP1 (tumor protein p53 binding protein 1) (part 2 of 6)
Species: Homo sapiens
Database: GTRD 20.06
Method: at least one ChIP-seq meta-cluster of the factor in the promoter, -1000 to +100 bp from the transcription start site

Bound genes, continued:
CGB7, CGGBP1, CGN, CGNL1, CGRRF1, CHAC1, CHAC2, CHAF1A, CHAF1B, CHAMP1, CHCHD1, CHCHD10, CHCHD2, CHCHD3, CHCHD4, CHCHD5, CHCHD6, CHCHD7, CHCT1, CHD1, CHD1L, CHD2, CHD3, CHD4, CHD6,
CHD7, CHD8, CHD9, CHDH, CHEK1, CHEK2, CHERP, CHFR, CHGA, CHGB, CHIC1, CHIC2, CHID1, CHIT1, CHKA, CHKB, CHKB-CPT1B, CHKB-DT, CHL1, CHLSN, CHM, CHML, CHMP1A, CHMP1B, CHMP1B2P,
CHMP2A, CHMP2B, CHMP3, CHMP4A, CHMP4B, CHMP5, CHMP6, CHMP7, CHN1, CHN2, CHORDC1, CHP1, CHPF, CHPF2, CHPT1, CHRAC1, CHRD, CHRDL1, CHRNA1, CHRNA5, CHRNA7, CHRNA9, CHRNB1, CHRNB2, CHRNB4,
CHROMR, CHST10, CHST11, CHST12, CHST13, CHST14, CHST15, CHST3, CHST4, CHST6, CHST7, CHST8, CHST9, CHSY1, CHSY3, CHTF18, CHTF8, CHTOP, CHUK, CHURC1, CHURC1-FNTB, CIAO1, CIAO2A, CIAO2B, CIAO3,
CIAPIN1, CIART, CIB1, CIB2, CIBAR1, CIBAR1-DT, CIC, CIDECP1, CILK1, CILP2, CIMAP1B, CIMAP3, CIMIP6, CINP, CIP2A, CIPC, CIRBP, CIRSR, CISD1, CISD2, CISD3, CISH, CISTR, CIT, CITED2,
CITED4, CIZ1, CKAP2, CKAP2-DT, CKAP2L, CKAP4, CKAP5, CKB, CKLF, CKLF-CMTM1, CKM, CKMT2, CKMT2-AS1, CKS1B, CKS2, CLASP1, CLASP2, CLASRP, CLBA1, CLCC1, CLCN2, CLCN3, CLCN4, CLCN5, CLCN6,
CLCN7, CLCNKB, CLDN1, CLDN10, CLDN10-AS1, CLDN12, CLDN14, CLDN14-AS1, CLDN16, CLDN23, CLDN3, CLDN4, CLDN6, CLDN7, CLDND1, CLDND2, CLEC16A, CLEC1A, CLEC4C, CLGN, CLHC1, CLIC1, CLIC4, CLINT1, CLIP1,
CLIP2, CLIP3, CLK1, CLK2, CLK3, CLK4, CLMB, CLN3, CLN5, CLN6, CLN8, CLN8-AS1, CLNS1A, CLOCK, CLP1, CLPB, CLPP, CLPSL2, CLPTM1, CLPTM1L, CLPX, CLSPN, CLSTN1, CLSTN3, CLTA,
CLTB, CLTC, CLTCL1, CLU, CLUH, CLUHP3, CLUL1, CLVS2, CLYBL, CMAS, CMBL, CMC1, CMC2, CMC4, CMIP, CMPK1, CMPK2, CMTM3, CMTM4, CMTM5, CMTM6, CMTM7, CMTR1, CMTR2, CNBD2,
CNBP, CNDP2, CNEP1R1, CNGA1, CNGA4, CNIH2, CNIH3, CNIH3-AS2, CNIH4, CNKSR1, CNKSR2, CNKSR3, CNN1, CNN2, CNN3, CNNM2, CNNM3, CNNM4, CNOT1, CNOT10, CNOT11, CNOT12, CNOT2, CNOT3, CNOT4,
CNOT6, CNOT6L, CNOT7, CNOT8, CNOT9, CNP, CNPPD1, CNPY2, CNPY3, CNPY4, CNR1, CNRIP1, CNST, CNTD1, CNTFR, CNTLN, CNTNAP2, CNTNAP3B, CNTRL, CNTROB, COA1, COA3, COA4, COA5, COA6,
COA6-AS1, COA7, COA8, COASY, COBL, COCH, COG1, COG2, COG3, COG4, COG5, COG6, COG7, COG8, COIL, COL10A1, COL11A1, COL11A2, COL12A1, COL16A1, COL18A1, COL1A1, COL1A2, COL24A1, COL25A1,
COL25A1-DT, COL26A1, COL27A1, COL2A1, COL3A1, COL4A1, COL4A2, COL4A5, COL4A6, COL5A1, COL6A1, COL6A2, COL6A3, COL6A4P1, COL7A1, COL8A1, COL9A2, COL9A3, COLCA1, COLEC11, COLGALT1, COMMD1, COMMD10, COMMD2, COMMD3,
COMMD3-BMI1, COMMD4, COMMD5, COMMD6, COMMD7, COMMD8, COMMD9, COP1, COPA, COPB1, COPB2, COPB2-DT, COPE, COPG1, COPG2, COPRS, COPS2, COPS3, COPS4, COPS5, COPS6, COPS7A, COPS7B, COPS8, COPS8-DT,
COPS9, COPZ1, COPZ2, COQ10A, COQ10B, COQ2, COQ3, COQ4, COQ5, COQ6, COQ7, COQ7-DT, COQ8A, COQ8B, COQ9, CORO1A, CORO1B, CORO1C, CORO2B, CORO6, CORO7, CORO7-PAM16, COSMOC, COTL1, COX10,
COX10-DT, COX11, COX14, COX15, COX16, COX17, COX18, COX19, COX20, COX4I1, COX5A, COX5B, COX6A1, COX6B1, COX6C, COX7A2, COX7A2L, COX7B, COX7C, COX8A, COXFA4, CP, CPAMD8, CPAP, CPB2-AS1,
CPD, CPE, CPEB1, CPEB2, CPEB2-DT, CPEB3, CPEB4, CPLANE1, CPLANE2, CPM, CPNE1, CPNE2, CPNE3, CPNE8, CPOX, CPPED1, CPQ, CPS1, CPSF1, CPSF2, CPSF3, CPSF4, CPSF6, CPSF7, CPT1C,
CPT2, CPTP, CPVL, CPXM1, CPXM2, CPZ, CR1, CR2, CRABP1, CRABP2, CRACD, CRACR2A, CRACR2B, CRADD, CRAMP1, CRAT, CRB3, CRBN, CRCP, CREB1, CREB3, CREB3L2, CREB3L4, CREBBP, CREBL2,
CREBRF, CREBZF, CREG1, CRELD1, CRELD2, CREM, CRIM1, CRIM1-DT, CRIP1, CRIP2, CRIP3, CRIPT, CRIPTO, CRISPLD1, CRISPLD2, CRK, CRKL, CRLF1, CRLF3, CRLS1, CRMP1, CROCC, CROCCP2, CROCCP3, CROT,
CRPPA, CRTAP, CRTC1, CRTC2, CRTC3, CRTC3-AS1, CRY1, CRY2, CRYBB2P1, CRYBG3, CRYGD, CRYGEP, CRYGN, CRYL1, CRYM, CRYZ, CRYZL1, CRYZL2P, CRYZL2P-SEC16B, CS, CSAD, CSDE1, CSE1L, CSE1L-DT, CSF1,
CSGALNACT2, CSGALNACT2-DT, CSK, CSKMT, CSMD2, CSNK1A1, CSNK1D, CSNK1E, CSNK1G1, CSNK1G2, CSNK1G3, CSNK2A1, CSNK2A2, CSNK2B, CSPG4, CSPP1, CSRNP1, CSRNP2, CSRNP3, CSRP1, CSRP1-AS1, CSRP2, CST3, CSTB, CSTF1,
CSTF2, CSTF2T, CSTF3, CSTF3-DT, CSTP2, CSTPP1, CT62, CTAGE7P, CTBP1, CTBP1-DT, CTBP2, CTBS, CTC1, CTCF, CTDNEP1, CTDP1, CTDP1-DT, CTDSP1, CTDSP2, CTDSPL, CTDSPL2, CTF1, CTH, CTHRC1, CTIF,
CTNNA1, CTNNA1-AS1, CTNNA2, CTNNAL1, CTNNB1, CTNNBIP1, CTNNBL1, CTNND1, CTNND2, CTNS, CTPS1, CTPS2, CTR9, CTSA, CTSB, CTSC, CTSD, CTSL, CTSO, CTSV, CTSZ, CTTN, CTTNBP2, CTTNBP2NL, CTU1,
CTU2, CTXN1, CTXND1, CUEDC2, CUL1, CUL2, CUL3, CUL4A, CUL4B, CUL5, CUL7, CUL9, CUTA, CUTC, CUX1, CUX2, CWC15, CWC22, CWC25, CWC27, CWF19L1, CWF19L2, CX3CL1, CXADR, CXCL2,
CXCL3, CXCL6, CXCR4, CXorf38, CXorf58, CXXC1, CXXC4, CXXC5, CXXC5-AS1, CYB561, CYB561A3, CYB561D1, CYB561D2, CYB5A, CYB5B, CYB5D1, CYB5D2, CYB5R1, CYB5R2, CYB5R3, CYB5R4, CYB5R5, CYBA, CYBC1, CYBRD1,
CYC1, CYCS, CYFIP1, CYFIP2, CYGB, CYLD, CYP1A1, CYP20A1, CYP26A1, CYP27A1, CYP27B1, CYP27C1, CYP2R1, CYP2S1, CYP2U1, CYP39A1, CYP46A1, CYP4F22, CYP4V2, CYP51A1, CYP51A1-AS1, CYREN, CYRIA, CYRIB, CYSRT1,
CYSTM1, CYTH1, CYTH2, CYTH3, CYTL1, CYYR1, CZIB, CZIB-DT, D21S2088E, D2HGDH, DAAM1, DAAM2, DAB1, DAB2, DAB2IP, DACT1, DAD1, DAG1, DAGLA, DAGLB, DALRD3, DANCR, DANT2, DAO, DAP,
DAP-DT, DAP3, DAPK1, DAPK2, DAPK3, DARS1, DARS1-AS1, DARS2, DAW1, DAXX, DAZAP1, DAZAP2, DBF4, DBF4B, DBI, DBIL5P, DBN1, DBNDD1, DBNDD2, DBNL, DBP, DBR1, DBT, DCAF1, DCAF10,
DCAF11, DCAF12, DCAF12L2, DCAF13, DCAF15, DCAF16, DCAF17, DCAF4, DCAF5, DCAF6, DCAF7, DCAF8, DCAKD, DCBLD2, DCDC1, DCDC2B, DCHS1, DCK, DCLK2, DCLRE1A, DCLRE1B, DCLRE1C, DCP1A, DCP1B, DCP2,
DCPH1, DCTD, DCTN1, DCTN2, DCTN3, DCTN4, DCTN5, DCTN6, DCTN6-DT, DCTPP1, DCUN1D1, DCUN1D2, DCUN1D3, DCUN1D4, DCUN1D5, DCXR, DCXR-DT, DDA1, DDAH1, DDAH2, DDB1, DDB2, DDHD1, DDHD1-DT, DDHD2,
DDI2, DDIAS, DDIT3, DDIT4, DDIT4-AS1, DDIT4L, DDOST, DDR1, DDX1, DDX10, DDX11, DDX11-AS1, DDX11L17, DDX17, DDX18, DDX19A, DDX19A-DT, DDX19B, DDX20, DDX21, DDX23, DDX24, DDX25, DDX27, DDX31,
DDX39A, DDX39B, DDX39B-AS1, DDX3X, DDX42, DDX46, DDX47, DDX49, DDX5, DDX50, DDX51, DDX52, DDX54, DDX55, DDX56, DDX59, DDX6, DDX60, DDX60L, DEAF1, DECR1, DECR2, DEDD, DEDD2, DEF8,
DEGS1, DEK, DELE1, DEMA1, DENND10, DENND11, DENND1A, DENND1B, DENND2A, DENND2B, DENND2C, DENND2D, DENND3, DENND3-AS1, DENND4A, DENND4B, DENND4C, DENND5A, DENND5B, DENND5B-AS1, DENND6A, DENND6A-DT, DENND6B, DENR, DEPDC1,
DEPDC1B, DEPDC4, DEPDC5, DEPDC7, DEPP1, DEPTOR, DERA, DERL1, DERL2, DESI1, DESI2, DET1, DEUP1, DEXI, DFFA, DFFB, DGAT1, DGCR2, DGCR5-1, DGCR6L, DGCR8, DGKA, DGKB, DGKD, DGKE,
DGKH, DGKI, DGKK, DGKQ, DGKZ, DGLUCY, DGUOK, DGUOK-AS1, DHCR24, DHCR7, DHCR7-DT, DHDDS, DHDH, DHFR, DHFR2, DHODH, DHPS, DHRS1, DHRS11, DHRS12, DHRS13, DHRS4, DHRS4-AS1, DHRS4L1, DHRS4L2,
DHRS7, DHRS7B, DHTKD1, DHX15, DHX16, DHX29, DHX30, DHX32, DHX33, DHX34, DHX35, DHX36, DHX37, DHX38, DHX40, DHX57, DHX58, DHX8, DHX9, DIABLO, DIAPH1, DIAPH1-AS1, DIAPH2, DIAPH3, DICER1,
DICER1-AS1, DIDO1, DIMT1, DIO1, DIP2A, DIP2B, DIP2C, DIPK1A, DIPK1B, DIPK2A, DIRAS1, DIRAS2, DIRAS3, DIRC3, DIS3, DIS3L, DIS3L-AS1, DIS3L2, DISC1, DISC1-IT1, DISP1, DISP2, DISP3, DIXDC1, DKC1,
DKFZP434A062, DKK1, DKK3, DKKL1, DLAT, DLC1, DLD, DLEU2, DLG1, DLG1-AS1, DLG2, DLG3, DLG3-AS1, DLG4, DLG5, DLGAP1, DLGAP4, DLGAP4-AS1, DLGAP5, DLK1, DLL1, DLL3, DLL4, DLST, DLX1,
DLX2, DLX2-DT, DLX3, DLX5, DMAC2, DMAC2L, DMAP1, DMC1, DMD, DMGDH, DMKN, DMRTA1, DMTF1, DMTF1-AS1, DMWD, DMXL1, DMXL2, DNA2, DNAAF1, DNAAF10, DNAAF11, DNAAF19, DNAAF4, DNAAF4-CCPG1, DNAAF5,
DNAAF6, DNAAF8, DNAH1, DNAH10, DNAH11, DNAH12, DNAH14, DNAH2, DNAH6, DNAH7, DNAI1, DNAI4, DNAI7, DNAJA1, DNAJA2, DNAJA2-DT, DNAJA3, DNAJB1, DNAJB11, DNAJB12, DNAJB14, DNAJB2, DNAJB4, DNAJB5, DNAJB5-DT,
DNAJB6, DNAJB9, DNAJC1, DNAJC10, DNAJC11, DNAJC13, DNAJC14, DNAJC16, DNAJC17, DNAJC18, DNAJC19, DNAJC2, DNAJC24, DNAJC25, DNAJC25-GNG10, DNAJC27, DNAJC27-AS1, DNAJC28, DNAJC3, DNAJC3-DT, DNAJC30, DNAJC4, DNAJC5, DNAJC6, DNAJC7,
DNAJC8, DNAJC9, DNAJC9-AS1, DNAL1, DNAL4, DNALI1, DNASE1, DNASE1L1, DNASE2, DNLZ, DNM1, DNM1L, DNM2, DNM3, DNMBP, DNMT1, DNMT3A, DNMT3B, DNPEP, DNPEP-AS1, DNPH1, DNTTIP1, DNTTIP2, DOC2A, DOCK1,
DOCK10, DOCK11, DOCK3, DOCK4, DOCK5, DOCK7, DOCK7-DT, DOCK9, DOHH, DOK1, DOK5, DOK6, DOLK, DOLPP1, DONSON, DOP1A, DOP1B, DORIP1, DOT1L, DPAGT1, DPCD, DPEP3, DPF1, DPF2, DPH1,
DPH2, DPH3, DPH5, DPH5-DT, DPH6, DPH6-DT, DPH7, DPM1, DPM2, DPM3, DPP3, DPP4, DPP6, DPP8, DPP9, DPPA2, DPPA4, DPY19L1, DPY19L2, DPY19L2P3, DPY19L3, DPY19L3-DT, DPY19L4, DPY30, DPYD,
DPYSL2, DPYSL3, DPYSL5, DR1, DRAM1, DRAM2, DRAP1, DRAXIN, DRC10, DRC11, DRC3, DRC4, DRC5, DRC8, DRC9, DRG1, DRG2, DROSHA, DSC2, DSCAM, DSCC1, DSE, DSEL, DSEL-AS1, DSG2,
DSN1, DSP, DSP-AS1, DST, DSTN, DSTYK, DTD1, DTD2, DTL, DTNB, DTWD1, DTWD2, DTX1, DTX3, DTX3L, DTX4, DTYMK, DUBR, DUS1L, DUS2, DUS3L, DUS4L, DUSP1, DUSP11, DUSP12,
DUSP14, DUSP15, DUSP16, DUSP18, DUSP19, DUSP2, DUSP22, DUSP23, DUSP28, DUSP3, DUSP4, DUSP5, DUSP6, DUT, DUT-AS1, DUX4L18, DVL1, DVL2, DVL3, DXO, DYM, DYNC1H1, DYNC1I2, DYNC1LI1, DYNC1LI2,
DYNC1LI2-DT, DYNC2H1, DYNC2I1, DYNC2I2, DYNC2LI1, DYNLL1, DYNLL2, DYNLL2-DT, DYNLRB1, DYNLRB2, DYNLT1, DYNLT2, DYNLT2B, DYNLT3, DYNLT5, DYRK1A, DYRK1B, DYRK2, DYRK3, DYRK4, DYSF, DZANK1, DZIP1, DZIP1L, DZIP3,
E2F1, E2F2, E2F3, E2F4, E2F5, E2F6, E2F7, E2F8, E4F1, EAF1, EAF2, EAPP, EARS2, EBAG9, EBF1, EBF4, EBLN3P, EBNA1BP2, EBP, EBPL, ECD, ECE1, ECE2, ECH1, ECHDC1,
ECHDC2, ECI1, ECI2, ECI2-DT, ECPAS, ECSIT, ECT2, ECT2L, EDA2R, EDARADD, EDC3, EDC4, EDEM1, EDEM2, EDEM3, EDF1, EDIL3, EDIL3-DT, EDN1, EDNRB, EDRF1, EDRF1-DT, EEA1, EED, EEF1A1,
EEF1A1P23, EEF1AKMT1, EEF1AKMT2, EEF1AKMT3, EEF1B2, EEF1D, EEF1E1, EEF1G, EEF2, EEF2KMT, EEFSEC, EEIG1, EEIG2, EEPD1, EFCAB10, EFCAB11, EFCAB12, EFCAB13, EFCAB14, EFCAB5, EFCAB6, EFCAB6-DT, EFCAB7, EFCC1, EFEMP2,
EFHB, EFHC1, EFHD1, EFHD2, EFL1, EFNA1, EFNA3, EFNA4, EFNA4-EFNA3, EFNA5, EFNB1, EFNB2, EFNB3, EFR3A, EFR3B, EFS, EFTUD2, EGFL7, EGFR, EGLN2, EGLN3, EGR1, EGR2, EGR4, EHBP1,
EHBP1-AS1, EHBP1L1, EHD1, EHD2, EHD3, EHD4, EHHADH, EHMT1, EHMT2, EI24, EID1, EID2B, EIF1, EIF1AD, EIF1AX, EIF1B, EIF2A, EIF2AK1, EIF2AK2, EIF2AK3, EIF2AK3-DT, EIF2AK4, EIF2B1, EIF2B2, EIF2B3,
EIF2B4, EIF2B5, EIF2D, EIF2S1, EIF2S3, EIF3A, EIF3B, EIF3D, EIF3E, EIF3F, EIF3G, EIF3H, EIF3I, EIF3J, EIF3J-DT, EIF3K, EIF3L, EIF3M, EIF4A1, EIF4A2, EIF4A3, EIF4B, EIF4E, EIF4E2, EIF4E3,
EIF4EBP1, EIF4EBP2, EIF4EBP3, EIF4ENIF1, EIF4G1, EIF4G2, EIF4G3, EIF4H, EIF5, EIF5A, EIF5A2, EIF5B, EIF6, EIPR1, ELAC1, ELAC2, ELAPOR2, ELAVL1, ELAVL2, ELAVL3, ELF1, ELF2, ELF3, ELK1, ELK3,
ELK4, ELL, ELL2, ELMO1, ELMO2, ELMO3, ELMOD2, ELMOD3, ELN, ELOA, ELOA-AS1, ELOB, ELOC, ELOF1, ELOVL1, ELOVL3, ELOVL4, ELOVL6, ELOVL7, ELP1, ELP2, ELP3, ELP4, ELP5, ELP6,
EMB, EMBP1, EMC1, EMC1-AS1, EMC10, EMC2, EMC3, EMC6, EMC7, EMC8, EMC9, EMD, EME1, EME2, EMG1, EMG1-1, EMID1, EMILIN2, EMILIN3, EML1, EML2, EML3, EML4, EML5, EML6,
EMP2, EMP3, EMSY, EMSY-DT, EN1, EN2-DT, ENAH, ENC1, ENDOD1, ENDOG, ENDOV, ENG, ENGASE, ENHO, ENKUR, ENO1, ENO1-AS1, ENO2, ENO3, ENO4, ENOPH1, ENOSF1, ENOX2, ENPP1, ENPP3,
ENPP4, ENPP5, ENSA, ENSG00000004866, ENSG00000063587, ENSG00000064489, ENSG00000100101, ENSG00000105793, ENSG00000105889, ENSG00000106540, ENSG00000111671, ENSG00000111780, ENSG00000111850, ENSG00000112541, ENSG00000115239, ENSG00000116957, ENSG00000119812, ENSG00000120709, ENSG00000124224, ENSG00000124593, ENSG00000130703, ENSG00000133961, ENSG00000137843, ENSG00000139323, ENSG00000140650,
ENSG00000141858, ENSG00000141979, ENSG00000144455, ENSG00000144785, ENSG00000145075, ENSG00000145391, ENSG00000145979, ENSG00000148362, ENSG00000149557, ENSG00000151067, ENSG00000151327, ENSG00000152926, ENSG00000156273, ENSG00000158169, ENSG00000159216, ENSG00000159239, ENSG00000159712, ENSG00000162840, ENSG00000163156, ENSG00000163602, ENSG00000164053, ENSG00000164616, ENSG00000166272, ENSG00000166848, ENSG00000167774,
ENSG00000167807, ENSG00000168852, ENSG00000169084, ENSG00000169093, ENSG00000170919, ENSG00000171570, ENSG00000174840, ENSG00000175170, ENSG00000176124, ENSG00000176222, ENSG00000176654, ENSG00000176700, ENSG00000176912, ENSG00000176933, ENSG00000177337, ENSG00000177822, ENSG00000178636, ENSG00000178882, ENSG00000179082, ENSG00000179277, ENSG00000180071, ENSG00000180385, ENSG00000180581, ENSG00000181135, ENSG00000181222,
ENSG00000182057, ENSG00000183514, ENSG00000184220, ENSG00000184414, ENSG00000186047, ENSG00000186184, ENSG00000186301, ENSG00000186448, ENSG00000186493, ENSG00000186854, ENSG00000187812, ENSG00000188002, ENSG00000188086, ENSG00000188185, ENSG00000188223, ENSG00000188280, ENSG00000196096, ENSG00000196295, ENSG00000196301, ENSG00000196433, ENSG00000196605, ENSG00000196741, ENSG00000196826, ENSG00000196951, ENSG00000197099,
ENSG00000197536, ENSG00000197692, ENSG00000197912, ENSG00000197943, ENSG00000198211, ENSG00000198948, ENSG00000200084, ENSG00000201423, ENSG00000202360, ENSG00000203321, ENSG00000203441, ENSG00000203497, ENSG00000203546, ENSG00000203709, ENSG00000203761, ENSG00000203804, ENSG00000204060, ENSG00000204352, ENSG00000204685, ENSG00000204860, ENSG00000205056, ENSG00000205464, ENSG00000205534, ENSG00000205579, ENSG00000205716,
ENSG00000205794, ENSG00000206120, ENSG00000206145, ENSG00000206417, ENSG00000206549, ENSG00000206828, ENSG00000212127, ENSG00000212978, ENSG00000213076, ENSG00000213082, ENSG00000213160, ENSG00000213204, ENSG00000213236, ENSG00000213297, ENSG00000213526, ENSG00000213783, ENSG00000213888, ENSG00000213904, ENSG00000213999, ENSG00000214189, ENSG00000214265, ENSG00000214347, ENSG00000214369, ENSG00000214559, ENSG00000214646,
ENSG00000214796, ENSG00000215067, ENSG00000215105, ENSG00000215154, ENSG00000215156, ENSG00000215158, ENSG00000215237, ENSG00000215440, ENSG00000215447, ENSG00000215464, ENSG00000215734, ENSG00000215790, ENSG00000215838, ENSG00000215878, ENSG00000216775, ENSG00000217801, ENSG00000218586, ENSG00000218672, ENSG00000219993, ENSG00000220347, ENSG00000220804, ENSG00000221990, ENSG00000222397, ENSG00000223349, ENSG00000223398,
ENSG00000223473, ENSG00000223475, ENSG00000223478, ENSG00000223508, ENSG00000223546, ENSG00000223635, ENSG00000223653, ENSG00000223725, ENSG00000223734, ENSG00000223745, ENSG00000223797, ENSG00000223799, ENSG00000223813, ENSG00000223935, ENSG00000224032, ENSG00000224040, ENSG00000224043, ENSG00000224086, ENSG00000224128, ENSG00000224157, ENSG00000224311, ENSG00000224318, ENSG00000224358, ENSG00000224418, ENSG00000224441,
ENSG00000224467, ENSG00000224505, ENSG00000224616, ENSG00000224647, ENSG00000224666, ENSG00000224680, ENSG00000224758, ENSG00000224786, ENSG00000224864, ENSG00000224897, ENSG00000224908, ENSG00000224988, ENSG00000225039, ENSG00000225138, ENSG00000225173, ENSG00000225205, ENSG00000225264, ENSG00000225386, ENSG00000225387, ENSG00000225407, ENSG00000225422, ENSG00000225446, ENSG00000225506, ENSG00000225511, ENSG00000225521,
ENSG00000225675, ENSG00000225727, ENSG00000225774, ENSG00000225806, ENSG00000225813, ENSG00000225850, ENSG00000225880, ENSG00000225914, ENSG00000225938, ENSG00000225969, ENSG00000225975, ENSG00000225981, ENSG00000226054, ENSG00000226074, ENSG00000226200, ENSG00000226243, ENSG00000226314, ENSG00000226386, ENSG00000226419, ENSG00000226445, ENSG00000226510, ENSG00000226747, ENSG00000226756, ENSG00000226803, ENSG00000226819,
ENSG00000226853, ENSG00000226856, ENSG00000226864, ENSG00000226886, ENSG00000226912, ENSG00000226944, ENSG00000227036, ENSG00000227110, ENSG00000227141, ENSG00000227175, ENSG00000227295, ENSG00000227370, ENSG00000227398, ENSG00000227438, ENSG00000227482, ENSG00000227492, ENSG00000227540, ENSG00000227543, ENSG00000227671, ENSG00000227702, ENSG00000227775, ENSG00000227799, ENSG00000227946, ENSG00000227953, ENSG00000228015,
ENSG00000228043, ENSG00000228065, ENSG00000228144, ENSG00000228175, ENSG00000228201, ENSG00000228265, ENSG00000228274, ENSG00000228288, ENSG00000228293, ENSG00000228323, ENSG00000228327, ENSG00000228350, ENSG00000228393, ENSG00000228404, ENSG00000228532, ENSG00000228624, ENSG00000228695, ENSG00000228702, ENSG00000228709, ENSG00000228782, ENSG00000228791, ENSG00000228801, ENSG00000228839, ENSG00000228956, ENSG00000228998,
ENSG00000229167, ENSG00000229204, ENSG00000229273, ENSG00000229291, ENSG00000229386, ENSG00000229388, ENSG00000229539, ENSG00000229582, ENSG00000229590, ENSG00000229666, ENSG00000229715, ENSG00000229766, ENSG00000229931, ENSG00000229947, ENSG00000229970, ENSG00000229989, ENSG00000230021, ENSG00000230084, ENSG00000230091, ENSG00000230098, ENSG00000230185, ENSG00000230310, ENSG00000230323, ENSG00000230337, ENSG00000230400,
ENSG00000230438, ENSG00000230530, ENSG00000230555, ENSG00000230630, ENSG00000230641, ENSG00000230658, ENSG00000230690, ENSG00000230695, ENSG00000230756, ENSG00000230910, ENSG00000230955, ENSG00000231069, ENSG00000231113, ENSG00000231147, ENSG00000231154, ENSG00000231160, ENSG00000231188, ENSG00000231294, ENSG00000231304, ENSG00000231566, ENSG00000231584, ENSG00000231643, ENSG00000231711, ENSG00000231770, ENSG00000231802,
ENSG00000231856, ENSG00000231881, ENSG00000231909, ENSG00000231920, ENSG00000232022, ENSG00000232044, ENSG00000232057, ENSG00000232065, ENSG00000232098, ENSG00000232104, ENSG00000232202, ENSG00000232412, ENSG00000232445, ENSG00000232504, ENSG00000232912, ENSG00000233008, ENSG00000233021, ENSG00000233058, ENSG00000233098, ENSG00000233203, ENSG00000233246, ENSG00000233396, ENSG00000233483, ENSG00000233509, ENSG00000233529,
ENSG00000233547, ENSG00000233613, ENSG00000233639, ENSG00000233712, ENSG00000233723, ENSG00000233797, ENSG00000233806, ENSG00000233836, ENSG00000233937, ENSG00000234026, ENSG00000234076, ENSG00000234177, ENSG00000234261, ENSG00000234350, ENSG00000234352, ENSG00000234494, ENSG00000234509, ENSG00000234627, ENSG00000234678, ENSG00000234680, ENSG00000234685, ENSG00000234690, ENSG00000234695, ENSG00000234775, ENSG00000235013,
ENSG00000235042, ENSG00000235084, ENSG00000235159, ENSG00000235189, ENSG00000235214, ENSG00000235237, ENSG00000235338, ENSG00000235354, ENSG00000235363, ENSG00000235501, ENSG00000235636, ENSG00000235790, ENSG00000235910, ENSG00000235924, ENSG00000235944, ENSG00000235997, ENSG00000236008, ENSG00000236017, ENSG00000236021, ENSG00000236153, ENSG00000236200, ENSG00000236269, ENSG00000236514, ENSG00000236519, ENSG00000236617,
ENSG00000236677, ENSG00000236773, ENSG00000236869, ENSG00000236894, ENSG00000237004, ENSG00000237021, ENSG00000237054, ENSG00000237227, ENSG00000237249, ENSG00000237298, ENSG00000237301, ENSG00000237361, ENSG00000237398, ENSG00000237436, ENSG00000237517, ENSG00000237753, ENSG00000237797, ENSG00000237854, ENSG00000237879, ENSG00000237923, ENSG00000237945, ENSG00000237978, ENSG00000237980, ENSG00000238045, ENSG00000238058,
ENSG00000238085, ENSG00000238123, ENSG00000238279, ENSG00000238287, ENSG00000238290, ENSG00000239445, ENSG00000239500, ENSG00000239523, ENSG00000239539, ENSG00000239569, ENSG00000239881, ENSG00000239969, ENSG00000239985, ENSG00000240006, ENSG00000240050, ENSG00000240063, ENSG00000240429, ENSG00000240790, ENSG00000240875, ENSG00000241621, ENSG00000242073, ENSG00000242162, ENSG00000242242, ENSG00000242337, ENSG00000242759,
ENSG00000242797, ENSG00000243024, ENSG00000243501, ENSG00000243993, ENSG00000244036, ENSG00000244239, ENSG00000244265, ENSG00000244513, ENSG00000244560, ENSG00000244561, ENSG00000244573, ENSG00000244619, ENSG00000244627, ENSG00000244879, ENSG00000245059, ENSG00000245112, ENSG00000245281, ENSG00000245322, ENSG00000245468, ENSG00000245526, ENSG00000245552, ENSG00000245694, ENSG00000245750, ENSG00000245768, ENSG00000245904,
ENSG00000245910, ENSG00000245958, ENSG00000245970, ENSG00000246250, ENSG00000246263, ENSG00000246323, ENSG00000246334, ENSG00000246560, ENSG00000246596, ENSG00000246627, ENSG00000246889, ENSG00000246982, ENSG00000247199, ENSG00000247317, ENSG00000247324, ENSG00000247699, ENSG00000247735, ENSG00000248092, ENSG00000248101, ENSG00000248121, ENSG00000248161, ENSG00000248235, ENSG00000248275, ENSG00000248278, ENSG00000248334,
ENSG00000248503, ENSG00000248587, ENSG00000248861, ENSG00000248873, ENSG00000248925, ENSG00000249085, ENSG00000249141, ENSG00000249152, ENSG00000249209, ENSG00000249240, ENSG00000249249, ENSG00000249359, ENSG00000249421, ENSG00000249494, ENSG00000249540, ENSG00000249572, ENSG00000249599, ENSG00000249650, ENSG00000249669, ENSG00000249673, ENSG00000249679, ENSG00000249738, ENSG00000249740, ENSG00000249773, ENSG00000249846,
ENSG00000249898, ENSG00000249967, ENSG00000250061, ENSG00000250159, ENSG00000250222, ENSG00000250243, ENSG00000250264, ENSG00000250299, ENSG00000250309, ENSG00000250343, ENSG00000250344, ENSG00000250349, ENSG00000250519, ENSG00000250600, ENSG00000250622, ENSG00000250634, ENSG00000250644, ENSG00000250666, ENSG00000250692, ENSG00000250705, ENSG00000250762, ENSG00000250770, ENSG00000250853, ENSG00000250938, ENSG00000251079,
ENSG00000251161, ENSG00000251184, ENSG00000251298, ENSG00000251396, ENSG00000251445, ENSG00000251508, ENSG00000251526, ENSG00000251535, ENSG00000251569, ENSG00000252139, ENSG00000252211, ENSG00000252850, ENSG00000253049, ENSG00000253133, ENSG00000253225, ENSG00000253320, ENSG00000253390, ENSG00000253395, ENSG00000253477, ENSG00000253549, ENSG00000253553, ENSG00000253582, ENSG00000253603, ENSG00000253618, ENSG00000253633,
ENSG00000253669, ENSG00000253695, ENSG00000253720, ENSG00000253771, ENSG00000253893, ENSG00000254027, ENSG00000254212, ENSG00000254271, ENSG00000254333, ENSG00000254348, ENSG00000254427, ENSG00000254483, ENSG00000254553, ENSG00000254610, ENSG00000254633, ENSG00000254635, ENSG00000254670, ENSG00000254678, ENSG00000254732, ENSG00000254762, ENSG00000254779, ENSG00000254791, ENSG00000254854, ENSG00000254860, ENSG00000254929,
ENSG00000254966, ENSG00000254973, ENSG00000255073, ENSG00000255085, ENSG00000255104, ENSG00000255109, ENSG00000255121, ENSG00000255136, ENSG00000255139, ENSG00000255145, ENSG00000255198, ENSG00000255234, ENSG00000255236, ENSG00000255254, ENSG00000255267, ENSG00000255292, ENSG00000255318, ENSG00000255326, ENSG00000255330, ENSG00000255339, ENSG00000255400, ENSG00000255432, ENSG00000255439, ENSG00000255507, ENSG00000255508,
ENSG00000255513, ENSG00000255517, ENSG00000255568, ENSG00000255595, ENSG00000255639, ENSG00000255663, ENSG00000255730, ENSG00000255835, ENSG00000255864, ENSG00000255872, ENSG00000255921, ENSG00000255992, ENSG00000256028, ENSG00000256030, ENSG00000256035, ENSG00000256073, ENSG00000256100, ENSG00000256206, ENSG00000256248, ENSG00000256276, ENSG00000256377, ENSG00000256407, ENSG00000256500, ENSG00000256566, ENSG00000256591,
ENSG00000256594, ENSG00000256632, ENSG00000256646, ENSG00000256717, ENSG00000256742, ENSG00000256825, ENSG00000256861, ENSG00000256950, ENSG00000256966, ENSG00000256969, ENSG00000257052, ENSG00000257135, ENSG00000257155, ENSG00000257252, ENSG00000257303, ENSG00000257327, ENSG00000257341, ENSG00000257355, ENSG00000257379, ENSG00000257433, ENSG00000257488, ENSG00000257622, ENSG00000257718, ENSG00000257800, ENSG00000257818,
ENSG00000257839, ENSG00000257921, ENSG00000257953, ENSG00000258017, ENSG00000258072, ENSG00000258101, ENSG00000258186, ENSG00000258256, ENSG00000258311, ENSG00000258325, ENSG00000258384, ENSG00000258457, ENSG00000258465, ENSG00000258503, ENSG00000258529, ENSG00000258539, ENSG00000258568, ENSG00000258569, ENSG00000258592, ENSG00000258633, ENSG00000258636, ENSG00000258653, ENSG00000258655, ENSG00000258658, ENSG00000258665,
ENSG00000258674, ENSG00000258677, ENSG00000258691, ENSG00000258704, ENSG00000258728, ENSG00000258741, ENSG00000258743, ENSG00000258790, ENSG00000258881, ENSG00000258924, ENSG00000258957, ENSG00000258982, ENSG00000258999, ENSG00000259053, ENSG00000259054, ENSG00000259066, ENSG00000259080, ENSG00000259088, ENSG00000259115, ENSG00000259130, ENSG00000259132, ENSG00000259164, ENSG00000259171, ENSG00000259215, ENSG00000259251
